microRNA set: Prox1
Species: Mus musculus
Database: miEAA, miRTarBase mature

microRNAs (2):
mmu-miR-124-3p, mmu-miR-181a-5p
